# GOBP_RHYTHMIC_PROCESS

Organism: Mus musculus
Source: MSigDB 2026.2.Mm, GO biological process

rhythmic process

Members (338):
2510009E07Rik, Aanat, Abcg2, Ada, Adamts1, Adcy1, Adnp, Adora1, Adora2a, Adrb1, Adrm1, Afp, Agrn, Agrp, Agt, Ahcy, Ahr, Alb, Amh, Ankfn1, Arrb1, Arrb2, Ass1, Atf4, Atf5,
Atg7, Atoh7, Atp1a3, Axl, Bdnf, Becn1, Bhlhe40, Bhlhe41, Bloc1s6, Bmal1, Bmal2, Bmpr1b, Btbd9, Btrc, Car2, Cartpt, Casp1, Casp2, Casp3, Cavin3, Ccar2, Cckbr, Cdk1, Ces1d, Chrna7,
Chrnb2, Ciart, Cipc, Cldn4, Clock, Cntnap2, Col6a1, Cort, Creb1, Crem, Crtc1, Crx, Cry1, Cry2, Csf2, Csnk1d, Csnk1e, Cyp7b1, Dbp, Ddb1, Ddx5, Dhx9, Dpyd, Drd1, Drd2,
Drd3, Drd4, Dyrk1a, Edn2, Egfr, Egr1, Elovl4, Enox2, Ep300, Erbb2, Ereg, Esr1, Esr2, Ezh2, F7, Fancb, Fas, Fbxl21, Fbxl3, Fbxw11, Fbxw7, Foxo3, Fshb, Fshr, Fxr1,
Fzd4, Gabrb1, Gabrb3, Gas2, Gdf10, Gdf9, Gfpt1, Ghrh, Ghrhr, Ghrl, Gm28040, Gnrh1, Gpr149, Gpr157, Gpr176, Grin1, Grin2a, Grin2b, Grin3a, Grk2, Gsk3b, Has1, Has2, Hcrtr2, Hdac1,
Hdac2, Hdac3, Hes7, Hnf1b, Hnf4a, Hnrnpd, Hnrnpu, Hs3st2, Hspa8, Htr7, Huwe1, Id1, Id2, Id3, Id4, Igf1, Igf1r, Il6, Impdh2, Inhba, Jun, Jund, Kat5, Kcna2, Kcnd2,
Kcnma1, Kdm2a, Kdm5a, Kdm5b, Kdm5c, Kdm8, Klf10, Kmt2a, Lep, Lepr, Lgr4, Lhcgr, Maged1, Magel2, Mapk10, Mapk8, Mapk9, Mc3r, Mdk, Mettl3, Mfn2, Mmp19, Mmp2, Mstn, Mta1,
Mtnr1a, Mtnr1b, Mtor, Mttp, Mup1, Mup11, Mup2, Mup3, Mup4, Mup5, Mybbp1a, Mycbp2, Myh9, Naglu, Nampt, Ncoa1, Ncoa2, Ncor1, Ndufa9, Nfil3, Nfilz, Ngf, Ngfr, Nhlh2, Nkx2-1,
Nlgn1, Nlgn3, Nms, Nmu, Noct, Nono, Nos2, Nos3, Notch1, Npas2, Nppc, Npr2, Nps, Npy5r, Nr0b2, Nr1d1, Nr1d2, Nr2f6, Nr5a1, Nr5a2, Nrip1, Ntrk1, Ntrk2, Ntrk3, Nudt12,
Oas1d, Ogt, Opn4, Opn5, Oprk1, Oprl1, Parp1, Pasd1, Pax4, Pcna, Pde4d, Pde6b, Pdgfra, Per1, Per2, Per3, Pgr, Phlpp1, Piwil2, Pla2g4a, Plekha1, Pln, Pmch, Pml, Ppara,
Pparg, Ppargc1a, Ppp1ca, Ppp1cb, Ppp1cc, Prf1, Prkaa1, Prkaa2, Prkcg, Prkdc, Prkg1, Prkg2, Prmt5, Prok1, Prok2, Prokr1, Prokr2, Prox1, Pspc1, Pten, Ptgds, Ptger1, Ptger2, Ptger3, Ptger4,
Ptn, Ptprn, Ptx3, Rai1, Rbm4, Rbm4b, Relb, Retn, Rock2, Rogdi, Rora, Rorb, Rorc, Rpe65, Runx1, Scaper, Schip1, Scn10a, Scn11a, Scn9a, Serpinf1, Setx, Sfpq, Sgpl1, Siah2,
Sik1, Sin3a, Sirt1, Sirt6, Six3, Slc6a4, Slit2, Slit3, Sohlh2, Sox14, Spsb4, Src, Srebf1, Srrd, Star, Stat5a, Stat5b, Suv39h1, Suv39h2, Tardbp, Thrap3, Timeless, Tnfaip6, Tnfrsf11a, Top1,
Top2a, Trp53, Tyro3, Ube3a, Usp2, Usp7, Usp9x, Uts2, Uts2r, Zfhx3, Zfp830, Zp3, Zpbp2

Exact source: GO:0048511
